Organism: Escherichia coli K-12
Source: Gene Ontology annotations
Aspect: biological process
Evidence codes: IEA electronic annotation; IMP mutant phenotype; NAS non-traceable author statement

Genes annotated directly (6):
- adiA (arginine decarboxylase, degradative): acts upstream of or within, IMP PMID:12867448
- gadA (glutamate decarboxylase A): acts upstream of or within, IMP PMID:10348866 | involved in, IEA
- gadB (glutamate decarboxylase B): acts upstream of or within, IMP PMID:10348866 | involved in, IEA
- gadC (L-glutamate:4-aminobutyrate antiporter): acts upstream of or within, IMP PMID:8682809
- kefC (K(+) : H(+) antiporter KefC): involved in, NAS PMID:21041667
- kefF (regulator of KefC-mediated potassium transport and quinone oxidoreductase): involved in, NAS PMID:21041667

Complexes and other annotated entities (1):
- Glutathione-regulated potassium-efflux system KefC-KefF complex: involved in, NAS PMID:21041667

GO term: intracellular pH elevation
Any process that increases the internal pH of a cell, corresponding to a decrease in hydrogen ion concentration.
Identifier: GO:0051454
Synonyms: cell pH elevation; cellular alkalinization; elevation of cellular pH; intracellular alkalinization; pH elevation in cell
Parent terms: is a regulation of intracellular pH
